Organism: Xenopus laevis
Source: Alliance of Genome Resources disease annotations
Evidence codes: IEA electronic annotation

Associated genes (2):
- krit1.L (KRIT1, ankyrin repeat containing L homeolog): implicated via orthology, IEA based on KRIT1 (Hsa)
- ptgis.L (prostaglandin I2 (prostacyclin) synthase L homeolog): implicated via orthology, IEA based on PTGIS (Hsa)

Disease: cerebral cavernous malformation 1
A cerebral cavernous malformation that has material basis in heterozygous mutation in the KRIT1 gene on chromosome 7q21.
Identifier: DOID:0080491
Synonyms: CCM1; cerebral cavernous malformations 1; KRIT1-RELATED CONDITION; KRIT1-RELATED DISORDERS
Parent terms: is a autosomal dominant disease; is a Familial Cerebral Cavernous Malformation
